GO term: protein K63-linked ubiquitination
Species: Schizosaccharomyces pombe
Database: Gene Ontology annotations
Description: A protein ubiquitination process in which a polymer of ubiquitin, formed by linkages between lysine residues at position 63 of the ubiquitin monomers, is added to a protein. K63-linked ubiquitination does not target the substrate protein for degradation, but is involved in several pathways, notably as a signal to promote error-free DNA postreplication repair.
Identifier: GO:0070534
Synonyms: protein K63-linked polyubiquitination
Parent terms: is a protein polyubiquitination
Aspect: biological process
Evidence codes: IBA biological aspect of ancestor; ISS sequence or structural similarity

Genes annotated directly (3):
- mms2 (ubiquitin-conjugating enzyme Mms2): involved in, IBA
- prp19 (E3 ubiquitin-protein ligase PRP19): involved in, ISS
- ubc13 (ubiquitin-conjugating enzyme Ubc13): involved in, IBA
